Organism: Homo sapiens
Source: miEAA, GO Annotations indirect mature

microRNAs (23):
hsa-miR-30b-5p, hsa-miR-574-5p, hsa-miR-3941, hsa-miR-4789-3p, hsa-miR-6506-5p, hsa-miR-362-3p, hsa-miR-5692a, hsa-miR-323b-3p, hsa-miR-603, hsa-miR-552-3p, hsa-miR-619-5p, hsa-miR-6790-5p, hsa-miR-6744-5p, hsa-miR-5187-5p, hsa-miR-192-3p, hsa-miR-335-5p, hsa-miR-329-3p, hsa-miR-5589-3p, hsa-miR-4658, hsa-miR-764, hsa-miR-3659, hsa-miR-6728-5p, hsa-miR-8485

microRNA set: acetylcholine biosynthetic process (GO:0008292)
